Kinase: IGF1R (insulin like growth factor 1 receptor)
Species: Homo sapiens
Database: KEA3, STRING.bind library
Content: physical partners from STRING

Interacting proteins (92):
- A1BG-AS1 (A1BG antisense RNA 1)
- BIRC6 (baculoviral IAP repeat containing 6)
- CASK (calcium/calmodulin dependent serine protein kinase)
- CBL (Cbl proto-oncogene)
- CBLB (Cbl proto-oncogene B)
- CBLC (Cbl proto-oncogene C)
- CD44 (CD44 molecule (IN blood group))
- CDH1 (cadherin 1)
- CLINT1 (clathrin interactor 1)
- CRK (CRK proto-oncogene, adaptor protein)
- CRKL (CRK like proto-oncogene, adaptor protein)
- CTNNA1 (catenin alpha 1)
- CTNNB1 (catenin beta 1)
- CTNND1 (catenin delta 1)
- CXCR4 (C-X-C motif chemokine receptor 4)
- DCN (decorin)
- DDR1 (discoidin domain receptor tyrosine kinase 1)
- DLG5 (discs large MAGUK scaffold protein 5)
- EGFR (epidermal growth factor receptor)
- EPN1 (epsin 1)
- EPN2 (epsin 2)
- EPN3 (epsin 3)
- EPS15 (epidermal growth factor receptor pathway substrate 15)
- EPS15L1 (epidermal growth factor receptor pathway substrate 15 like 1)
- ERBB2 (erb-b2 receptor tyrosine kinase 2)
- ERBB3 (erb-b2 receptor tyrosine kinase 3)
- ERBB4 (erb-b2 receptor tyrosine kinase 4)
- ESR1 (estrogen receptor 1)
- GIPC1 (GIPC PDZ domain containing family member 1)
- GPC3 (glypican 3)
- GRAP (GRB2 related adaptor protein)
- GRAP2 (GRB2 related adaptor protein 2)
- GRAPL (GRB2 related adaptor protein like)
- GRB10 (growth factor receptor bound protein 10)
- GRB14 (growth factor receptor bound protein 14)
- GRB2 (growth factor receptor bound protein 2)
- GRID2IP (Grid2 interacting protein)
- GRK6 (G protein-coupled receptor kinase 6)
- IARS1 (isoleucyl-tRNA synthetase 1)
- IGDCC3 (immunoglobulin superfamily DCC subclass member 3)
- IGF1 (insulin like growth factor 1)
- IGF2 (insulin like growth factor 2)
- IKZF1 (IKAROS family zinc finger 1)
- INS (insulin)
- INS-IGF2 (INS-IGF2 readthrough)
- INSR (insulin receptor)
- IRS1 (insulin receptor substrate 1)
- IRS2 (insulin receptor substrate 2)
- IRS4 (insulin receptor substrate 4)
- ITGAV (integrin subunit alpha V)
- ITGB3 (integrin subunit beta 3)
- LNX1 (ligand of numb-protein X 1)
- MAGI3 (membrane associated guanylate kinase, WW and PDZ domain containing 3)
- MYB (MYB proto-oncogene, transcription factor)
- NCK2 (NCK adaptor protein 2)
- PATJ (PATJ crumbs cell polarity complex component)
- PDZD2 (PDZ domain containing 2)
- PIK3CA (phosphatidylinositol-4,5-bisphosphate 3-kinase catalytic subunit alpha)
- PIK3CB (phosphatidylinositol-4,5-bisphosphate 3-kinase catalytic subunit beta)
- PIK3CD (phosphatidylinositol-4,5-bisphosphate 3-kinase catalytic subunit delta)
- PIK3CG (phosphatidylinositol-4,5-bisphosphate 3-kinase catalytic subunit gamma)
- PIK3R1 (phosphoinositide-3-kinase regulatory subunit 1)
- PIK3R2 (phosphoinositide-3-kinase regulatory subunit 2)
- PIK3R3 (phosphoinositide-3-kinase regulatory subunit 3)
- PLAUR (plasminogen activator, urokinase receptor)
- PTPN1 (protein tyrosine phosphatase non-receptor type 1)
- PTPN11 (protein tyrosine phosphatase non-receptor type 11)
- RACK1 (receptor for activated C kinase 1)
- SDC1 (syndecan 1)
- SGK3 (serum/glucocorticoid regulated kinase family member 3)
- SH3GL1 (SH3 domain containing GRB2 like 1, endophilin A2)
- SH3GL2 (SH3 domain containing GRB2 like 2, endophilin A1)
- SH3GL3 (SH3 domain containing GRB2 like 3, endophilin A3)
- SH3GLB1 (SH3 domain containing GRB2 like, endophilin B1)
- SH3GLB2 (SH3 domain containing GRB2 like, endophilin B2)
- SH3KBP1 (SH3 domain containing kinase binding protein 1)
- SHC1 (SHC adaptor protein 1)
- SHC2 (SHC adaptor protein 2)
- SHC3 (SHC adaptor protein 3)
- SHC4 (SHC adaptor protein 4)
- SLC5A1 (solute carrier family 5 member 1)
- SOCS2 (suppressor of cytokine signaling 2)
- SOCS6 (suppressor of cytokine signaling 6)
- SOCS7 (suppressor of cytokine signaling 7)
- SORBS1 (sorbin and SH3 domain containing 1)
- SOS1 (SOS Ras/Rac guanine nucleotide exchange factor 1)
- SRC (SRC proto-oncogene, non-receptor tyrosine kinase)
- TSHR (thyroid stimulating hormone receptor)
- TTR (transthyretin)
- UBQLN1 (ubiquilin 1)
- WNT3A (Wnt family member 3A)
- YWHAH (tyrosine 3-monooxygenase/tryptophan 5-monooxygenase activation protein eta)
